ZNF280B (zinc finger protein 280B)
Homo sapiens, ChEA3 tissue library, muscle

Content: genes co-expressed with the factor in samples of this tissue

Co-expressed genes (300):
PCDHA5, CSTF3, ZNF738, MAPK1IP1L, WNK3, USP51, FIGN, B3GAT2, CBX5, AP3M1, SENP1, AFF2, SMARCC1, MIXL1, TANC2, BTF3L4, MLLT3, CASP2, RIT1, PAQR8, ALDH7A1, FBXO16, AC021876.4, PLAG1, RPL5,
PPHLN1, PITPNB, CEP41, CBL, PROSER1, ZNF280C, BCL11A, SMC3, RP11-656G20.1, COX6CP13, CCNJ, TJP1, SALL1, KIF2A, NETO1, CISD2, MYEF2, HACD3, ABI2, DDX18, DDX52, RP11-98H4.1, PNN, FGD6, SLC6A16,
OR5BH1P, RP11-98H4.4, WASF1, OCLM, SPIN4, PTMA, SEC61A2, SRGAP1, EXPH5, HMGXB4, PLD5, DRC2, PDE6D, REST, FAM161A, CSNK2A2, SCML2, RP11-549A6.1, ASXL3, CTC-359D24.3, KIAA1549, RP11-351E7.2, GMCL1, RSF1, PAX6,
HIGD1AP6, RP11-556G22.1, ST20, PURG, E2F5, H3-3A, TCERG1, SPATA17, SEPTIN3, DCAKD, RAD51AP1, GAPDHP49, HNRNPH3, SRSF3, FZD3, UTP3, CXXC4, EZH2, NASP, TOM1L1, SLC25A14, CPSF3, RP11-484L7.1, CTC-260E6.7, SHTN1,
RAB3IP, MND1, HELLS, NCBP3, KLHL7, CSTF1, ECM1P2, ALG8, RABIF, EFNA5, SHH, CDKL2, CEP290, KIAA1958, ZNF608, ISG20L2, PCDHA1, RP11-573M3.3, CEP78, SGPL1, HDAC2, IQCB1, ERC2, KCNH7, RP11-8P13.1,
HDAC1P2, PRPF38B, CCDC181, PRICKLE1, HMGB3, RPL6, PRRC2C, PRRG3, CCDC138, PDCL3P3, SRSF12, SKA2, PHACTR3, ADAT2, SLF1, SOX2, RGS16, RUNX1T1, EIF3M, OR13K1P, SLC60A2P1, TICRR, ZC3H14, RP11-354K4.1, RP5-928E24.4,
FAM184A, CKAP2, PPAT, BEX3, CPAP, EYA3, CSRNP3, SUPT20H, ZNF391, SLC31A1, BEX2, SGO1, ZC2HC1A, AL121578.5, SLC39A10, ATAD5, KLHL42, ARHGEF26, OTX1, HIVEP1, OR1AA1P, DAAM1, PAPOLA, RAB2B, SRSF7,
RFC4, RP11-359M6.2, VWDE, HMGN1, YWHAZ, RTL8A, RP5-994D16.11, RP11-93M12.1, CADPS, RP11-358L22.2, CNOT6, EPB41L3, CDC23, CAPN12, DHX33, TSPAN6, DNAH14, RPL5P1, MTND1P6, MTND2P23, ZNF286A, MMAB, LHX8, RBBP8, NEUROD1,
UPF3B, HMGB1P47, FGF19, FAM234B, CEP135, RFWD3, SNRPA1, SNRPD1, XKR6, SCYL3, RPS23P8, INPP5F, RMI2, FAM169A, DCD, RPL41P2, OTX2, SASS6, CCNI2, PAICS, FBXO5, RCN2, ISL1, C1orf52, IPO9,
SUPT3H, GPM6A, RPS6P7, CSE1L, KLRF2, BRIP1, ZNF711, ILDR2, OLA1, CHEK1, MSH2, NUP155, DUSP12, SPATA4, TIMCC, DNAH10, CMTM7, DPP3P2, MSH6, STPG1, IGF2BP3, NR6A1, PARP11, RPS26P21, EME1,
CKS1B, HS3ST1, USP6NL, ZSCAN12, ZNF286B, FAM241B, TDP1, RP11-290O12.1, ZC4H2, KIF18A, ZSCAN16, GRIP1, GTF3AP2, GINS1, RIMOC1, DRC11, GGPS1, CSAG3, FANCD2, RP11-113I24.1, ZNF93, ATF7IP2, RALYL, CNOT2, SPMIP4,
PALM2AKAP2, SLC36A4, TDG, HNRNPD, POLD3, CNNM2, LYPD4, RPL15, APEX1, RPSAP48, TRIM33, GPR63, TMEM68, DNAJC19P8, RP11-214K3.5, POLR1C, ARHGAP19, DAPL1, DAB1, RP11-761N21.2, CCDC34, KIF23, PPFIA2, ITSN1, QSER1
